Set: MTHFR Activity Regulation
Species: Homo sapiens
Database: Enrichr library Elsevier Pathway Collection
Set type: genes taking part in a curated pathway
Resource: http://www.transgene.ru/disease-pathways/

Genes (21):
AKT1, CCNB1, IGF1R, INS, IRS1, JUN, MAP2K4, MAP3K14, MAP3K5, MAPK9, MIR22, MTHFR, NFKBIA, PDPK1, SOD1, SP1, SREBF1, TNF, TNFRSF1A, TRADD, TRAF2
